Disease: nephrotic syndrome type 22
Species: Xenopus tropicalis
Database: Alliance of Genome Resources disease annotations
Description: A familial nephrotic syndrome characterized by onset of progressive kidney dysfunction in infancy, edema, hypoproteinemia, proteinuria, microscopic hematuria, effacement of the podocyte foot processes, glomerulosclerosis, and thickening of the glomerular basement membrane that has material basis in homozygous or compound heterozygous mutation in the NOS1AP gene on chromosome 1q23.3.
Identifier: DOID:0112268
Synonyms: NOS1AP-RELATED CONDITION; NPHS22
Parent terms: is a autosomal recessive disease; is a familial nephrotic syndrome
Evidence codes: IEA electronic annotation

Associated genes (1):
- nos1ap (nitric oxide synthase 1 adaptor protein): implicated via orthology, IEA based on NOS1AP (Hsa)
